Organism: Homo sapiens
Source: Gene Ontology annotations
Aspect: biological process
Evidence codes: IDA direct assay

Genes annotated directly (1):
- ZNF16 (zinc finger protein 16): involved in, IDA PMID:21874239

GO term: cellular response to sodium dodecyl sulfate
Any process that results in a change in state or activity of a cell (in terms of movement, secretion, enzyme production, gene expression, etc.) as a result of a sodium dodecyl sulfate (SDS) stimulus.
Identifier: GO:0072707
Synonyms: cellular response to SDS
Parent terms: is a response to sodium dodecyl sulfate; is a cellular response to oxygen-containing compound
